Organism: Homo sapiens
Source: Gene Ontology annotations
Aspect: biological process
Evidence codes: IDA direct assay; IEA electronic annotation; ISS sequence or structural similarity

Genes annotated directly (4):
- BTK (Bruton tyrosine kinase): involved in, IEA
- CLEC7A (C-type lectin domain containing 7A): involved in, IDA (occurs in dendritic cell) in interaction with taxon 5476 PMID:22267217; IEA; ISS
- SCIMP (SLP adaptor and CSK interacting membrane protein): involved in, ISS; IEA
- SYK (spleen associated tyrosine kinase): involved in, ISS; IEA

GO term: cellular response to molecule of fungal origin
Any process that results in a change in state or activity of a cell (in terms of movement, secretion, enzyme production, gene expression, etc.) as a result of a stimulus by molecules of fungal origin such as chito-octamer oligosaccharide.
Identifier: GO:0071226
Synonyms: cellular response to fungus associated molecule
Parent terms: is a response to molecule of fungal origin; is a cellular response to biotic stimulus
